# phosphotransferase activity, nitrogenous group as acceptor

Organism: Drosophila melanogaster
Source: Gene Ontology annotations
Aspect: molecular function
Evidence codes: IEA electronic annotation

Catalysis of the transfer of a phosphorus-containing group from one compound (donor) to a nitrogenous group (acceptor).

Genes annotated directly: enables, IEA (4):
- Argk1 (Arginine kinase 1)
- CG30274 (uncharacterized protein)
- Argk2 (Arginine kinase 2)
- CG4546 (uncharacterized protein)

Identifier: GO:0016775
Parent terms: is a transferase activity, transferring phosphorus-containing groups
Child terms with annotated genes: arginine kinase activity (4); creatine kinase activity (3)
